holoprosencephaly 5
Danio rerio, Alliance of Genome Resources disease annotations

A holoprosencephaly that has material basis in heterozygous mutation in the ZIC2 gene on chromosome 13q32.

Identifier: DOID:0110878
Synonyms: HPE5; ZIC2-RELATED CONDITION
Parent terms: is a autosomal dominant disease; is a holoprosencephaly
Evidence codes: IEA electronic annotation

Associated genes (2):
- zic2b (zic family member 2 (odd-paired homolog, Drosophila) b): implicated via orthology, IEA based on ZIC2 (Hsa), Zic2 (Mmu)
- zic2a (zic family member 2 (odd-paired homolog, Drosophila), a): implicated via orthology, IEA based on ZIC2 (Hsa), Zic2 (Mmu)
